Organism: Sus scrofa
Source: Gene Ontology annotations
Aspect: cellular component
Evidence codes: IEA electronic annotation

Genes annotated directly (2):
- MAU2 (MAU2 sister chromatid cohesion factor): part of, IEA
- NIPBL: part of, IEA

GO term: SMC loading complex
A protein complex required for the loading of a structural maintenance of chromosome (SMC) complex, such as cohesin, condensin or SMC5/SMC6, onto DNA. Appears to be eukaryotically conserved.
Identifier: GO:0032116
Parent terms: is a nuclear protein-containing complex
Child terms with annotated genes: Scc2-Scc4 cohesin loading complex (2)
